Organism: Homo sapiens
Source: ChEA3 tissue library, skin
Content: genes co-expressed with the factor in samples of this tissue

Co-expressed genes (300):
EPPK1, BCL6, TET3, GRHL2, AQP3, CTNNBIP1, SH3RF2, ABLIM1, BCL11B, AFF1, LRATD1, SH3BP2, PERP, PDZD2, NECTIN4, PROM2, KLF5, DLG5, IL20RA, TTC22, CMIP, GATA3, KLF3, PPP1R14C, ETV3,
RORA, DOCK9, TANC1, RAB10, NEBL, STK24, TPRG1, PIK3C2B, PARD6G, ITM2B, MAFB, FOXQ1, HIPK1, GAN, TUFT1, KDM2A, AFTPH, FAM135A, HOMER2, RAB3D, SPRY1, PRRG4, TRIM35, SULT1E1, KLF11,
KIAA1671, PCF11, BPIFC, RAB6A, MAF, PDCD4, TIAM1, FGFR2, UBE4B, SLC22A3, SIPA1L3, MFSD6, GRIP1, EGR3, MAST4, ARAP2, SLC28A3, BCL11A, ENDOU, SIAH1, NAB1, KIF13A, PLEKHA1, RNF149, NCCRP1,
CLIP1, CCDC6, HAL, KRT77, CLEC2A, NMNAT3, HECA, CREBBP, YTHDC1, YBX3, ID4, CPEB2, MPP7, NEURL1B, CD1A, SACK1C, KLF8, CD9, NFIB, PPM1L, DSC3, AADACL2, GCH1, PCYT1A, AC025335.1,
ZBTB7C, DLG2, LRRC1, SVIL, LRP4, GLTP, KMT2E, RNF144B, OTUD1, OTUD7A, XG, MAL2, ZNF273, THBD, NPNT, CLCN3, CASZ1, MPZL3, PLEKHF2, MKRN1, LDLRAD3, SLC22A5, FAM13C, RETREG1, SH3D19,
RAB14, CYP26B1, ZNRF2, RREB1, NIPAL1, SPOPL, ARHGEF35, POU3F1, ELOVL7, FBXW7, EXOC6B, CPEB3, CLINT1, CLDN8, ZBTB43, ANO1, MAP4K5, MIR1199, PCMTD1, SIK1, YPEL2, CH507-42P11.8, SLC15A1, FEM1B, BTC,
PLA2G4D, TNFRSF19, AXIN2, PTGER3, CCL14, IQANK1, MAP3K1, FHIP1A, DSG1, SLAIN2, P2RY1, RMND5A, CD1E, DOK4, HLF, GCSAM, VPS36, DEFB1, EGLN1, CLPX, FOXO3, EXPH5, GSDMA, JMY, CSTA,
TFAP2C, MTMR1, ERN1, PPP4R3A, GJA1, KIF21A, LSM14A, RALBP1, SP8, CLDN1, BMP7, SERPINB13, LONRF1, PNRC1, ETS2, DAPL1, RP11-569G9.7, ZBTB18, MUC15, ELMOD1, LGALSL, TUSC1, FOXO1, SLC49A4, NCOA2,
RAB11FIP1, SASH1, NPY1R, GPBP1L1, NCOA3, MRTFB, SMARCA2, CELSR2, RELCH, TINCR, ADRB2, YTHDF1, P2RY14, NPTN, HIPK3, TFAP2A, ATAD2B, MYO6, GPR157, TAF1, LAMB4, PPP1R13B, CDC50B, IL33, LCE5A,
L3MBTL4, RXRA, PPP1R2, EGLN3, FOXN3, XK, ITPRID2, CERS3, BICRAL, IPMK, GATM, POLR2M, FGFR3, BICD2, TSPAN13, RAI2, SLC19A2, KLRF2, PREPL, HOOK3, IFFO2, WFDC5, CYP4X1, APCDD1, BRWD3,
RERGL, TC2N, SH3BGRL2, TACC2, HOPX, ADTRP, CHP2, KLF4, TMPRSS11GP, ARL5A, CSF2RB, RNF11, ZNF750, JUND, GIPC2, C11orf71, CH507-9B2.9, BTBD16, DAAM1, RALA, UVSSA, NDFIP2, IRF2BPL, GLCCI1, BARX2,
CLEC5A, ZBTB4, CCL15-CCL14, ALDH2, SLC9C1, CUL3, YTHDC2, PLEKHG1, CA13, KLF10, TET2, MYB, GRHL1, TJP1, PLA2G4F, HYCC2, IRF2BP2, UBP1, HOOK1, KDM7A, AUTS2, FBXO45, TNFRSF13C, PANK1, SNRK

Transcription factor: FOSL2 (FOS like 2, AP-1 transcription factor subunit)
